# MSTO-211H

Organism: Homo sapiens
Source: Enrichr library DepMap CRISPR GeneDependency CellLines 2023
Set type: genes whose CRISPR knockout reduces the fitness of a cancer cell line
Resource: https://depmap.org/

Genes (317):
ZBTB39, FANCM, THBS3, SINHCAF, RANBP1, PALB2, ZNF687, STAG2, API5, DCTN1, FAAP100, H2AC8, ADAT3, XRCC1, COXFA4, CDK2AP2, NEU2, DSCC1, OR4D9, KLHL11, RPP25L, OR6C6, FBXL6, HIKESHI, ADRM1,
LENG1, KRT31, MRPL14, CKS2, FLOT1, RHBDF1, USP18, NDUFA9, SRD5A3, NFE2L3, PPM1D, C3orf38, HSPA14, C1orf162, NR2C2AP, LTB4R, ACD, MRPL50, KIF15, TAF13, TUBG2, PIGH, WARS2, KMT2D, RPRD1B,
EPOP, ARTN, CTRB2, HSF4, VCL, ARID1A, DNAJB6, WDR48, MYBL2, NONO, CYB5B, METTL1, SLC6A6, BARHL2, CIAO2A, SYPL2, KRTAP10-9, EIF4H, KIF18B, FEM1A, RNASEH2C, ACAD9, MAPK14, SLC25A37, FGFR1,
SREBF1, POT1, SNRNP48, CDCA3, YME1L1, TAPT1, CRACDL, MTCH2, MEN1, SCRT1, GART, SOWAHC, PPY, MICOS10, FAM50A, SHMT1, THNSL2, SLC25A38, MRPL28, OR10A4, METTL17, PRORP, FPGS, CLPB, GET1,
NPEPPS, RBIS, DAXX, XRCC4, SPINT1, NDUFA8, SUZ12, FLII, AQP7, B3GAT3, C1D, MT2A, PCNX3, MDM2, DPPA5, ANKRD49, DPH1, PYURF, ANAPC7, PPP1R1A, VAPA, VPS16, UMPS, MRPS2, ADSS2,
ZC3H13, VTI1B, TUBB4B, SLC2A1, TOX4, RB1CC1, HOXC10, PNRC2, EXTL3, THOC6, SLC22A17, GFM1, PARN, GPI, ADCY3, EMC4, PTP4A1, NUP35, ATP5MG, SFR1, CPAMD8, PDZK1, DCAF15, HYDIN, TCERG1,
INHBE, PDCD5, RNF168, ACSL3, PHF12, WASHC2C, PDXDC1, INTS14, AGPAT2, TKT, IDH3A, EIF3L, NCOA4, SCRN2, CCDC74A, ANXA8L1, CA5A, GLMN, SIGLEC11, SLC25A5, HUS1, PRADC1, CDK8, KRTAP5-1, UBE2S,
OR1E2, ZNHIT1, OXSM, STN1, NUTM2A, FKBP1A, SCYL1, JUN, ARMC5, RAB7A, SYNCRIP, YPEL1, BRAT1, OVGP1, HSD17B10, STEEP1, NSUN4, OR10C1, AKTIP, RAB6A, CSH2, PSME2, OR10H5, GLUL, UTP14A,
MYCBP, TUBE1, OR4N2, REEP2, VPS45, BAHD1, MTX2, ZDHHC24, MRPS25, SDHAF2, ARMC6, RTN3, VPS54, GAB4, CNOT7, ZEB2, ARID2, LRRC37A3, PLA2G12B, SLC7A1, KIAA1143, C1QTNF4, P2RY6, ATP5MC1, FOSL1,
KLF16, INTS15, KDM8, MRPL18, YAP1, CEP85, NFKBIE, CAND1, TMEM97, GZMH, BRD7, LGALS9B, TLK1, CACNB3, RAB18, SPTSSA, MYG1, RGP1, EMID1, TEAD4, MRPS35, TADA2A, MPRIP, RMI2, TIMM17A,
MTHFD1, SLC35B2, RCC1L, MKRN1, TPRKB, RNF212B, ABHD17A, USE1, PSMF1, MIEN1, USP1, ZFC3H1, EFR3A, ARPP19, DHX35, PRR30, PITPNM1, MKI67, HCN2, PSPC1, C12orf56, DPH6, MED25, DET1, FNDC7,
TNNT2, RARS2, DROSHA, SPAG5, MZT2A, NRBF2, PSME3, DPPA2, RNASEH2A, MZT2B, NDUFAF7, IMPDH2, DLD, TIMM8A, CPN2, RPIA, MMGT1, UCHL5, BTAF1, CCDC137, LIMD2, HSF1, MRPL54, LARS2, ATP5MC2,
CDIN1, CEP131, SLC4A7, MRE11, LCE3A, TMT1A, PDPR, E2F3, TBL1XR1, C2orf68, DNLZ, PDCL3, OR4C46, PYM1, ARID3B, TAFAZZIN, PPP1CC
